# neurodevelopmental disorder with dysmorphic facies and thin corpus callosum

Organism: Rattus norvegicus
Source: Rat Genome Database disease ontology annotations
Evidence codes: ISO sequence orthology

An autosomal dominant intellectual developmental disorder characterized by global developmental delay, impaired intellectual development with poor or absent speech and language, dysmorphic facial features, and corpus callosum abnormalities that has material basis in heterozygous mutation in the SUPT16H gene on chromosome 14q11.2.

Genes annotated directly (1):
- Supt16h (SPT16 homolog, facilitates chromatin remodeling subunit): ISO from OMIM; ISO from ClinVar PMID:25741868

Identifier: DOID:0070469
Synonyms: NEDDFAC; SUPT16H-RELATED CONDITION
Parent terms: is a autosomal dominant intellectual developmental disorder; is a Facies; is a Agenesis of Corpus Callosum
